Organism: Homo sapiens
Source: miEAA, miRPathDB GO Molecular function mature

microRNAs (8):
- hsa-miR-598-3p
- hsa-miR-1255b-5p
- hsa-miR-1281
- hsa-miR-1255a
- hsa-miR-6835-3p
- hsa-miR-6829-3p
- hsa-miR-605-5p
- hsa-miR-6791-3p

microRNA set: carboxylic acid transmembrane transporter activity
